# ovulation

Organism: Rattus norvegicus
Source: Gene Ontology annotations
Aspect: biological process
Evidence codes: IDA direct assay; ISO sequence orthology; ISS sequence or structural similarity

The release of a mature ovum/oocyte from an ovary.

Genes annotated directly (6):
- Ereg (epiregulin): involved in, IDA PMID:15459120
- Hpgd (15-hydroxyprostaglandin dehydrogenase): involved in, ISS
- Gas2 (growth arrest-specific 2): acts upstream of or within, ISO
- Alms1 (ALMS1, centrosome and basal body associated protein): acts upstream of or within, ISO
- Nrip1 (nuclear receptor interacting protein 1): involved in, ISO
- Immp2l (inner mitochondrial membrane peptidase subunit 2): acts upstream of or within, ISO

Further genes annotated to more specific terms (17):
Adamts1, Afp, Agt, Cbr1, Cbr1l1, Cbr1l2, Edn2, Foxo3, Lep, Lepr, Mmp19, Mmp2, Nos3, Pde4d, Pgr, Pla2g4a, Sirt1

Identifier: GO:0030728
Parent terms: is a multicellular organismal reproductive process; part of female gamete generation
Child terms with annotated genes: ovulation from ovarian follicle (18)
